# LN-229

Organism: Homo sapiens
Source: Enrichr library DepMap WG CRISPR Screens Sanger CellLines 2019
Set type: genes whose CRISPR knockout reduces the fitness of a cancer cell line
Resource: https://depmap.org/

Genes (420):
EIF4G2, XCL1, MBTPS1, UQCRB, LRIG3, TRAIP, DDX3X, NDUFAB1, ARHGAP11A, VTI1B, PGAM1, GTF3C5, MED8, POLQ, GTF2H4, DHPS, ZNRD2, GSTT2B, SFTA2, UROD, BRD8, ERCC6-PGBD3, ODR4, PFN1, SEC61B,
PPP2R2A, PGK1, DHRS7C, PSTK, DEFB129, NFYB, NXF1, MOB4, METAP2, NDUFB7, MVD, EIF3K, WWTR1, UFL1, HSP90B1, TIMM8A, STIL, PPIE, CDK5RAP3, RNF40, GAR1, IPO9, ZMAT2, SLIRP, HUWE1,
POLR1E, DDX19A, PLAGL2, LIMS1, LIG4, MED1, CKAP2, H2AC12, PPP1R15B, VCL, YY1, UBA5, C2CD4D, VPS37A, SNX6, CEP55, VPS13D, THG1L, ZNF844, BORA, NFRKB, PPIL1, AMY1B, NHLRC2, MRPL45,
BTBD7, KRTAP12-4, IGF1R, DET1, URM1, ATP5PO, RPL36AL, GTF2H2, COPS3, MRPL24, MAU2, NDUFC2, GET3, PFDN1, NOP2, KRTAP5-7, DYRK1A, RPAIN, ZNF320, ARHGAP11B, IMPDH2, IL32, TXNRD1, AARS2, PSMD8,
ARL14EP, SFSWAP, SPMIP10, LMNB1, DIS3, UCHL5, CNTN1, NELFA, ZCRB1, GTF3C4, CA5A, COX7C, GPR61, STAG2, NKAPD1, ASH2L, NDOR1, DICER1, FXN, F8A3, TTF1, ATP5PB, DPF2, IRS2, PTMA,
HSPD1, MRGBP, RFPL4AL1, NDUFB4, PNISR, PPP1CA, LLPH, CWF19L2, CYFIP1, CTU1, CHORDC1, BRD2, TFAP2C, UBAP2L, MRPL57, SVBP, ATP5PF, DDX51, KIF14, PDSS1, KRTAP5-3, CLASRP, ARID4B, XRCC4, HSCB,
KRTAP5-8, VBP1, TUFM, TIPARP, MED29, UFSP2, FEN1, LIAS, RFPL4A, BPTF, AASDHPPT, CD3D, MSTO1, RWDD4, SRP72, MRPL37, CUL2, TAF1D, RGPD1, SUPT4H1, SHOC2, COA5, RRP36, ACTR8, ARHGEF38,
DOHH, STX5, CEP290, RSPH9, ADAM2, HNRNPM, FEM1B, RPP25L, SUCLA2, CIP2A, SEPHS2, USP36, NDE1, SKA3, MUC20, SOD2, BAP1, PDCL, RPL10, HNRNPA1L2, CLDN6, LUC7L2, MTRF1L, GAGE12H, MMGT1,
TBP, OSBP, KANSL1, IDI1, EIF3L, NPHS2, NACA, FTSJ3, AGAP6, PDCL3, ELP2, CMTR1, NKAIN2, SEPSECS, HNRNPCL1, ARPC2, RIT1, PDCD2, DEFB103B, RNF4, ARFRP1, CCNB1, PNMA6A, NELFE, PFDN4,
MBTPS2, COX5A, CCNL1, CPSF4, ACTR1A, MRPL48, ASCC3, PELO, ZNF431, CYCS, POLR1D, YPEL5, PSMC5, LYRM7, SPANXA2, NAE1, COX20, UBA3, H2BC5, FAHD2B, PTK2, NOLC1, H1-2, SRPRB, TIMM23,
CDC25A, NFU1, NRBF2, DDX50, NDUFB10, GFER, NEMF, ZNHIT6, PFDN5, KAT5, ISY1-RAB43, GEMIN2, RRAGA, PA2G4, PARP11, FERMT2, KMT2D, SUGT1, HEATR6, RMND1, MRPS5, SEC63, SUMO2, NAA25, MAGED4,
EIF4G1, NCKAP1, MMS19, YARS2, KIAA2013, VEZT, SCARF1, EAPP, OCIAD1, ACTR3, FUBP1, PRKRA, RNF168, H2AC7, PAF1, ERVV-1, TCEAL9, TFDP1, ACIN1, WDR74, TUBG2, ZNF382, H2AB3, POLR1G, GLRX5,
DDX42, MAGEA9, POC1A, NSMCE4A, WDR83, ELP5, DDX55, AHR, MRPS25, ZNF593, RAD18, CHCHD3, OIP5, TRAPPC13, TBCC, PRR23B, FAM50A, FTH1, BAK1, GOLT1B, PIK3CA, XRN1, CTDNEP1, TPRKB, NANOGNB,
LAGE3, PSMG1, LIMS4, TAF2, NDUFS5, ERBB2, ALG10B, PABPC1L2B, LRPPRC, ITGAV, CKS2, POTEG, ZMAT5, NOP53, TMEM258, ALG13, DDX28, ATP5F1C, HEATR3, H2AC19, BUD13, TFEC, PPRC1, TRMT6, MRPL17,
ZNF236, RPRD1B, CDK12, DRD5, CENPT, COXFA4, C9orf85, GPATCH1, RIMBP3B, MYB, SOX10, KRT8, NOC4L, SRP14, MED26, BTF3, PDCD5, IMMT, NOP9, ZBED11, GMNN, EGLN1, DNAAF10, ZNF574, ZFX,
TRIM37, LGALS9C, BDP1, DPAGT1, TAF8, VHL, CCAR1, RBSN, DHX33, SNRNP48, ARL4A, TAF5, ADAR, NBAS, UFM1, GAPDH, MDM2, AKR1C2, CD86, MESD, TAFAZZIN, CTU2, LIN28B, GPX4, MCPH1,
PDZD4, STK40, THOC6, NOTCH2NLA, FMC1-LUC7L2, CEP192, TSC22D2, TEFM, EEF2KMT, KRT86, INTS12, UQCRH, RPN1, GABPB1, C12orf75, ZRANB2, UFC1, ODF1, ETFRF1, ATP5F1B
